Gaeumannomyces avenae: curated Gene Ontology annotations
Source: UniProt-GOA
Evidence codes: EXP inferred from experiment; IC inferred by curator; IDA direct assay; ISS sequence or structural similarity

ATP hydrolysis activity (molecular function, GO:0016887)
- ACT (Actin): enables, ISS

linoleate 11-lipoxygenase activity (molecular function, GO:0050584)
- Q8X151 (Manganese lipoxygenase): enables, IDA PMID:15629124

extracellular region (cellular component, GO:0005576)
- Q8X151: located in, EXP PMID:12047377; located in, EXP PMID:9582345

linoleic acid metabolic process (biological process, GO:0043651)
- Q8X151: involved in, IC PMID:15629124
